# POU3F2 human tf ARCHS4 coexpression

Organism: Homo sapiens
Source: Enrichr library ARCHS4 TFs Coexp
Set type: genes whose expression correlates most with the named gene across public RNA-seq samples
Resource: http://amp.pharm.mssm.edu/archs4

Genes (299):
NFASC, RFX3, HNRNPDL, GJC1, TMEFF1, CDH4, RGS12, DENND5B, NREP, STMN2, TAGLN3, NKAIN4, MYT1L, ID4, PTPRD, MAP2, ZC2HC1A, PBX1, MID1, DYNC1I2, ADGRL2, MN1, ZBTB18, SCN3A, GRM3,
ARHGAP33, RCN2, ANKRD36C, ITSN1, BASP1, SRSF12, HSP90AA1, ARK2C, KALRN, NTM, NHLH2, CTNND2, SOX21, NLGN3, CADM4, SYT11, RNFT2, EN2, ADRA2A, SLC44A5, ZFTA, NELL2, IRGQ, BOC, EPHB1,
ABI2, CACNG7, CDH2, CEP170, ADGRL3, ELAVL2, SLAIN1, RUFY3, MARCKSL1, ANK2, HUNK, ELAVL4, ELMOD1, INPP5F, STOX2, ATAT1, DACH1, KIF5C, NNAT, EPHB2, QKI, RHBDL3, TRIB2, TUBB, CRACD,
SEPTIN3, SPC25, SLIT1, POU3F4, RAP2A, STMN1, PAK3, ENOX1, LZTS1, ST8SIA1, CNPY1, PTCH1, PTPRZ1, MAP1B, COL28A1, PCDHGB6, ST6GAL2, CCNI, ARHGAP21, KIF21A, HDAC2, EFS, MAP4K4, IGFBPL1, EIF1B,
MARK1, DISP3, KCNMB1, CSRNP3, VANGL2, RP13-15M17.1, SHH, EBF3, LRP8, CPT1C, ZNF300, DCX, GPR161, EZH2P1, RCOR2, SEPTIN11, ABAT, TTC3, KIDINS220, LRRTM2, CAMTA1, RP13-395E19.4, PFN2, GSTA4, SEMA5B,
POU3F3, MIR9-1HG, DPYSL5, NCAN, SPAG9, AFDN, ROBO1, DCLK2, MAP6, GBX2, UBE2E3, CBX5, GNG2, NEUROD4, CCDC184, CUX2, TCF4, FABP7, KIAA1549, YPEL1, GMCL2, LDLRAD3, NETO2, CNTFR, SPSB4,
CHL1, ATP9A, SOX9, CHRNA7, ATCAY, MPPED1, AMER2, WSCD1, TMSB15A, NSG2, GTF2IP1, DRAXIN, SOX1, KIF1B, JAM2, FZD3, TNKS, RFX4, INSM1, B3GAT1, PTPRS, NOVA1, SOX2, NTRK3, CELF3,
OPHN1, DCHS1, ZNF780B, ITGB8, ZEB1, TUBA1A, NCAM1, MAGED4B, PLXNA4, DCC, TUBB2B, NHLH1, TRIM2, TMSB15B, OLIG3, RSF1, ARNT2, NES, ILDR2, RP3-403A15.5, DISP2, SNCAIP, RNF182, FNBP1L, TUBAP2,
MAPK10, ENC1, ST8SIA2, FAM131B, TMEM178B, CDK5R1, MAGI1, SCHIP1, LRRN1, DNER, CENPF, APBA2, NKAIN3, SALL1, ELAVL3, PGAP1, CORO2B, CRMP1, KLHDC8A, NR2F1, SRGAP3, DCLK1, DPYSL4, EFNB2, TCF12,
DTX4, KIAA0408, ROBO2, ZNF704, ADD2, KCNQ2, ASXL3, TENM4, LRRC49, ADGRG1, GAP43, CHD7, FAT3, GPR173, SOX11, BRSK2, NPAS3, RIMKLB, IPO9, NASP, PAK5, FEZ1, CCDC88A, SOBP, POU3F1,
SETBP1, SBK1, TOX3, ADGRB3, RND2, CTNNA2, DZIP1, BEX3, ANKRD13B, IGDCC3, MYEF2, IRX1, PTN, DPYSL2, ARIH2OS, MARCKS, FOXG1, C14orf132, RUFY2, MAPT, FRMD4A, EN1, KLHL23, RGMA, CNR1,
PLXNA2, TUBB3, MAP3K13, PIK3R3, DPF1, DLL3, NKAIN1, SRGAP1, MATCAP1, ZSWIM6, MSANTD3-TMEFF1, TCEAL7, WSB1, TSPAN11, ADGRV1, B4GALNT4, TTLL7, PHF21B, LRRC7, DPYSL3, ZNF532, TRIM67, CELSR2, SOX4
